Myopathy with Abnormal Lipid Metabolism
Rattus norvegicus, Rat Genome Database disease ontology annotations

Identifier: DOID:9002543
Synonyms: Lipid Storage Myopathy; LIPID STORAGE MYOPATHY DUE TO FLAVIN ADENINE DINUCLEOTIDE SYNTHETASE DEFICIENCY; LSMFLAD
Parent terms: is a lipid metabolism disorder; is a muscular dystrophy
Evidence codes: ISO sequence orthology

Genes annotated directly (2):
- Flad1 (flavin adenine dinucleotide synthetase 1): ISO from CTD; ISO from OMIM; ISO from ClinVar PMID:25741868
- Coasy (Coenzyme A synthase): ISO from ClinVar PMID:28492532
